GO term: regulation of spindle assembly
Species: Xenopus tropicalis
Database: Gene Ontology annotations
Description: Any process that modulates the rate, frequency or extent of spindle assembly. Spindle assembly is the aggregation, arrangement and bonding together of a set of components to form the spindle, the array of microtubules and associated molecules that serves to move duplicated chromosomes apart.
Identifier: GO:0090169
Synonyms: regulation of spindle formation
Parent terms: is a regulation of spindle organization; is a regulation of organelle assembly
Regulates: regulates spindle assembly
Child terms with annotated genes: regulation of mitotic spindle assembly (5)
Aspect: biological process
Evidence codes: IBA biological aspect of ancestor

Genes annotated directly (1):
- senp6 (SUMO specific peptidase 6): involved in, IBA

Further genes annotated to more specific terms (5):
- tpr (translocated promoter region, nuclear basket protein)
- herc1 (HECT and RLD domain containing E3 ubiquitin protein ligase family member 1)
- rcc1 (regulator of chromosome condensation 1)
- nat9 (N-acetyltransferase 9)
- rpgr (retinitis pigmentosa GTPase regulator)
